# GOBP_NEGATIVE_REGULATION_OF_HORMONE_METABOLIC_PROCESS

Organism: Homo sapiens
Source: MSigDB 2026.2.Hs, GO biological process

negative regulation of hormone metabolic process

Members (7):
- AKR1C3 (aldo-keto reductase family 1 member C3)
- BMP2 (bone morphogenetic protein 2)
- BMP5 (bone morphogenetic protein 5)
- DKK3 (dickkopf Wnt signaling pathway inhibitor 3)
- PRMT3 (protein arginine methyltransferase 3)
- REST (RE1 silencing transcription factor)
- WNT4 (Wnt family member 4)

Exact source: GO:0032351
